Cell type: Neural stem cell, Brain
Species: Mus musculus
Database: CellMarker 2.0
Cell Ontology: CL:0000047
Papers: SOX2, a persistent marker for multipotential neural stem cells derived from embryonic stem cells, the embryo or the adult. Developmental neuroscience 2005 (PMID 15711057) | Characterization of GD3 ganglioside as a novel biomarker of mouse neural stem cells. Glycobiology 2009 (PMID 19776077) | JAM-C is an apical surface marker for neural stem cells. Stem cells and development 2011 (PMID 22114908) | S100A6 (calcyclin) is a novel marker of neural stem cells and astrocyte precursors in the subgranular zone of the adult mouse hippocampus. Hippocampus 2013 (PMID 24115312) | Single-Cell Transcriptomics Reveals a Population of Dormant Neural Stem Cells that Become Activated upon Brain Injury. Cell stem cell 2015 (PMID 26235341) | Single-Cell RNA-Seq with Waterfall Reveals Molecular Cascades underlying Adult Neurogenesis. Cell stem cell 2015 (PMID 26299571) | Elimination of the geomagnetic field stimulates the proliferation of mouse neural progenitor and stem cells. Protein & cell 2016 (PMID 27484904) | Single-Cell Transcriptomic Analysis Defines Heterogeneity and Transcriptional Dynamics in the Adult Neural Stem Cell Lineage. Cell reports 2017 (PMID 28099854)
Tissue: Brain
Condition: normal

Marker genes (24):
- ACSA-2: experiment (PMID 28317180)
- Aldoc (aldolase C, fructose-bisphosphate): experiment (PMID 34719691)
- Apoe (apolipoprotein E): single-cell sequencing (PMID 26299571)
- Egfr (epidermal growth factor receptor): experiment (PMID 28099854)
- Fabp7 (fatty acid binding protein 7, brain): reported as Blbp; single-cell sequencing (PMID 26299571)
- GD3: experiment (PMID 19776077)
- Gfap (glial fibrillary acidic protein): experiment (PMID 34719691)
- Hopx (HOP homeobox): experiment (PMID 33349709)
- Id4 (inhibitor of DNA binding 4): experiment (PMID 34719691)
- Itga6 (integrin alpha 6): experiment (PMID 31494092)
- Jam3 (junction adhesion molecule 3): reported as JAM-C; experiment (PMID 22114908)
- Meg3 (maternally expressed 3): experiment (PMID 33854507)
- Ndrg4 (N-myc downstream regulated gene 4): experiment (PMID 33854507)
- Nestin: experiment (PMID 27484904, 33349709)
- Prom1 (prominin 1): reported as CD133; experiment (PMID 28099854)
- Prominin-1: experiment (PMID 26235341)
- S100a6 (S100 calcium binding protein A6 (calcyclin)): experiment (PMID 24115312)
- Slc1a3 (solute carrier family 1 (glial high affinity glutamate transporter), member 3): reported as GLAST; experiment (PMID 26235341); single-cell sequencing (PMID 26299571)
- Snap25 (synaptosomal-associated protein 25): experiment (PMID 33854507)
- Snhg11 (small nucleolar RNA host gene 11): experiment (PMID 33854507)
- Sox2 (SRY (sex determining region Y)-box 2): experiment (PMID 31270459)
- Sox9 (SRY (sex determining region Y)-box 9): experiment (PMID 34719691)
- Spot14/Thrsp: experiment (PMID 33349709)
- Thrsp (thyroid hormone responsive): single-cell sequencing (PMID 26299571)
